Organism: Homo sapiens
Source: GenCC gene-disease validity submissions

Genes (1):
- MYH6 (myosin heavy chain 6): limited (autosomal dominant, ClinGen) PMID:8878443 PMID:9410910

Disease: dilated cardiomyopathy 1EE
Identifier: MONDO:0013198
